Disease: MERRF/MELAS Overlap Syndrome
Species: Homo sapiens
Database: Rat Genome Database disease ontology annotations
Description: A mitochondrial encephalomyopathy which features symptoms of either MERFF or MELAS Syndrome or both.
Identifier: DOID:9003712
Parent terms: is a MERRF Syndrome; is a MELAS syndrome
Evidence codes: IAGP association of genotype and phenotype

Genes annotated directly (4):
- MT-TH (mitochondrially encoded tRNA histidine): IAGP from ClinVar PMID:14967777
- MT-TL1 (mitochondrially encoded tRNA leucine 1 (UUA/G)): IAGP from ClinVar PMID:10799437
- MT-TS1 (mitochondrially encoded tRNA serine 1 (UCN)): IAGP from ClinVar PMID:17894844
- MT-TS2 (mitochondrially encoded tRNA serine 2 (AGU/C)): IAGP from ClinVar PMID:16950817
